Disease: Polycythemia Vera
Species: Homo sapiens
Database: Comparative Toxicogenomics Database
Identifier: MESH:D011087

Marker or mechanism genes (3):
- HBB (hemoglobin subunit beta): PMID 5773089
- JAK2 (Janus kinase 2): PMID 15781101, 15793561, 15858187, 16484586, 17267906
- HBA1 (hemoglobin subunit alpha 1): PMID 1634355

Therapeutic target genes (1):
- IFNA2 (interferon alpha 2): PMID 20160369
